Organism: Gallus gallus
Source: Gene Ontology annotations
Aspect: molecular function
Evidence codes: IBA biological aspect of ancestor; IDA direct assay; IEA electronic annotation

Genes annotated directly (8):
- CEBPA (CCAAT/enhancer binding protein alpha): enables, IDA (occurs in nucleus) PMID:24418194
- DNMT3A (DNA methyltransferase 3 alpha): enables, IDA (occurs in preoptic area) PMID:19046370
- HNF4A (hepatocyte nuclear factor 4 alpha): enables, IDA (occurs in nucleus) PMID:24418194
- HSF2 (heat shock transcription factor 2): enables, IDA (part of response to heat) PMID:21813737; IEA
- HSF3 (heat shock factor protein 3): enables, IDA (part of response to heat) PMID:21813737; IEA
- LOC107050177 (uncharacterized LOC107050177): enables, IBA
- SNAPC3 (small nuclear RNA activating complex polypeptide 3): contributes to, IBA
- TAF4 (TATA-box binding protein associated factor 4): contributes to, IEA

Genes annotated directly: enables, IEA (11):
AGO1 AGO2 FOXP1 HDAC1 HSF1 HSF4 KLF10 MYC NR3C1 TBP ZBTB17

Further genes annotated to more specific terms (17):
- A0A1D5P264
- AR (androgen receptor)
- CEBPB (CCAAT/enhancer binding protein beta)
- FOS (Fos proto-oncogene, AP-1 transcription factor subunit)
- GBX2 (gastrulation brain homeobox 2)
- GTF2A1L (general transcription factor IIA, 1-like)
- PAX6 (paired box 6)
- POU2F1 (POU class 2 homeobox 1)
- REST (RE1 silencing transcription factor)
- RRN3 (RRN3 homolog, RNA polymerase I transcription factor)
- SMARCA4 (SWI/SNF related, matrix associated, actin dependent regulator of chromatin, subfamily a, member 4)
- SMARCB1 (SWI/SNF related, matrix associated, actin dependent regulator of chromatin, subfamily b, member 1)
- STAT1 (signal transducer and activator of transcription 1)
- TAF1B (TATA-box binding protein associated factor, RNA polymerase I subunit B)
- TAF1C (TATA-box binding protein associated factor, RNA polymerase I subunit C)
- TBPL1 (TATA-box binding protein like 1)
- UBTF (upstream binding transcription factor, RNA polymerase I)

GO term: core promoter sequence-specific DNA binding
Binding to a sequence of DNA that is part of a core promoter region. The core promoter is composed of the transcription start site and binding sites for the RNA polymerase and the basal transcription machinery. The transcribed region might be described as a gene, cistron, or operon.
Identifier: GO:0001046
Parent terms: is a transcription cis-regulatory region binding
Child terms with annotated genes: RNA polymerase II core promoter sequence-specific DNA binding (13); RNA polymerase I core promoter sequence-specific DNA binding (7)
